Relations of Homo sapiens C16orf96 in curated interaction databases, through Pathway Commons

C16orf96 interacts with ABCE1 (BioGRID) [PMID 25659154]; BRD1 (BioGRID) [PMID 31753913]; PCBP1 (BioGRID) [PMID 35102251]; PPP1CA (IntAct/BioGRID) [PMID 28330616]; SP100 (BioGRID) [PMID 31753913]; STAU1 (BioGRID) [PMID 36232890]; TRIM66 (BioGRID) [PMID 31753913].